interleukin-7 receptor activity (GO:0004917)
Homo sapiens, miEAA, GO Annotations indirect mature

microRNAs (22):
hsa-miR-1228-3p, hsa-miR-190a-5p, hsa-miR-190b-5p, hsa-miR-26b-5p, hsa-miR-3199, hsa-miR-32-3p, hsa-miR-3652, hsa-miR-365a-5p, hsa-miR-365b-5p, hsa-miR-3682-3p, hsa-miR-377-3p, hsa-miR-3924, hsa-miR-4430, hsa-miR-4474-3p, hsa-miR-4505, hsa-miR-4775, hsa-miR-5787, hsa-miR-6131, hsa-miR-6842-3p, hsa-miR-8052, hsa-miR-889-5p, hsa-miR-942-3p
